# L-methionine (R)-S-oxide reductase activity

Organism: Mus musculus
Source: Gene Ontology annotations
Aspect: molecular function
Evidence codes: EXP inferred from experiment; IEA electronic annotation

Catalysis of the reaction: [thioredoxin]-disulfide + L-methionine + H2O = L-methionine (R)-S-oxide + [thioredoxin]-dithiol.

Genes annotated directly (3):
- Msrb1 (methionine sulfoxide reductase B1): enables, EXP PMID:11929995; EXP PMID:14699060; EXP PMID:20605785; EXP PMID:23911929; 1 more
- Msrb2 (methionine sulfoxide reductase B2): enables, IEA
- Msrb3 (methionine sulfoxide reductase B3): enables, IEA

Identifier: GO:0033745
Parent terms: is a oxidoreductase activity, acting on a sulfur group of donors, disulfide as acceptor
